Organism: Rattus norvegicus
Source: Rat Genome Database disease ontology annotations
Evidence codes: IDA direct assay; IEP expression pattern; ISO sequence orthology

Genes annotated directly (18):
- Elane (elastase, neutrophil expressed): ISO PMID:10912863; ISO PMID:20655560
- Il10 (interleukin 10): ISO PMID:16613997
- Il6 (interleukin 6): IEP PMID:16932226; ISO PMID:16613997 | severity, ISO PMID:16518755 | treatment, IDA PMID:16810104
- Serpinc1 (serpin family C member 1): ISO from CTD PMID:6233579 | treatment, ISO PMID:2679067
- Plat (plasminogen activator, tissue type): ISO PMID:23726093 | treatment, IDA PMID:1425827
- Oxt (oxytocin/neurophysin I prepropeptide): ISO from CTD PMID:15547535
- F13a1 (coagulation factor XIII A1 chain): ISO PMID:16642548
- Proc (protein C, inactivator of coagulation factors Va and VIIIa): ISO from CTD PMID:18376272; ISO PMID:9788960 | treatment, ISO PMID:10936861
- Tnf (tumor necrosis factor): severity, ISO PMID:16518755
- F3 (coagulation factor III, tissue factor): IEP PMID:9426395; ISO from CTD PMID:20642682; ISO PMID:3802033; 1 more | treatment, IEP PMID:34246626
- Gp6 (glycoprotein 6): ISO PMID:24325877
- Adamts13 (ADAM metallopeptidase with thrombospondin type 1 motif, 13): ISO PMID:16189276
- Serpine1 (serpin family E member 1): IEP PMID:23737601 | treatment, IDA PMID:15869603
- Fga (fibrinogen alpha chain): IEP PMID:23538169 | treatment, IDA PMID:22800895
- Thbd (thrombomodulin): ISO PMID:21569368; ISO from CTD PMID:9134660 | treatment, ISO PMID:23952647
- F7 (coagulation factor VII): ISO from CTD PMID:16159073
- F2 (coagulation factor II, thrombin): IDA PMID:22229668; IDA PMID:23737601; ISO PMID:1336986; 2 more
- Tfpi (tissue factor pathway inhibitor): IEP PMID:9426395; ISO PMID:11074537; ISO PMID:8914465 | treatment, ISO PMID:8292719; ISO PMID:8929465

Disease: disseminated intravascular coagulation
A disorder characterized by procoagulant substances entering the general circulation causing a systemic thrombotic process. The activation of the clotting mechanism may arise from any of a number of disorders. A majority of the patients manifest skin lesions, sometimes leading to PURPURA FULMINANS.
Identifier: DOID:11247
Synonyms: Consumption Coagulopathies; Consumption Coagulopathy; defibrination syndrome; DIC; diffuse or disseminated intravascular coagulation
Parent terms: is a blood coagulation disease; is a hemorrhagic disease; is a thrombophilia
Child terms with annotated genes: DIC in newborn (1); Acute Traumatic Coagulopathy (1)
